FOXD1
Homo sapiens, Harmonizome dataset JASPAR Predicted Transcription Factor Targets

forkhead box D1. This gene belongs to the forkhead family of transcription factors which are characterized by a distinct forkhead domain. Studies of the orthologous mouse protein indicate that it functions in kidney development by promoting nephron progenitor differentiation, and it also functions in the development of the retina and optic chiasm. It may also regulate inflammatory reactions and prevent autoimmunity. [provided by RefSeq, Apr 2014] (NCBI Entrez Gene Database, 2297)

Link: http://www.ncbi.nlm.nih.gov/gene/2297
Set type: transcription factor
Association: target gene-transcription factor associations predicted using known transcription factor binding site motifs
Measurement: association by computational motif search

Genes (188):
CFAP210, NANOS3, BRD2, OR8H1, TRIM26, BRCC3, STYX, MIR1247, TNXB, PCDH11X, LRTM1, TRIM40, PRRC2A, RFLNB, RAB27A, CLEC3B, TNF, ARHGAP18, RBM42, LOC643486, TCF19, IQGAP3, DLEU2L, NUDT17, XKR3,
DNMT3A, SLC7A10, SHISA3, REXO1L1P, AHCY, IGF2BP3, OR2A14, NDE1, SLC35C1, P2RY12, RNF39, SLC22A12, HCP5, LOC401242, C1QTNF9, TEX26, WASHC2A, HGSNAT, IFT57, KLHL7, LINC03040, AMELY, VARS2, ZNF709, ETFBKMT,
NR2F6, QTMAN, FGA, NOC4L, SLC41A2, GTPBP6, INSR, DLAT, ARHGEF12, TRAM2, PRSS58, DDX39B, SORBS3, PLG, GPR176, TOP1P1, MIR3648-1, CETN1, TEF, GPATCH3, FCGR1BP, CAMK1G, SPESP1, EHMT2, OR4X1,
H1-9P, CREBRF, SNORA14B, ATP6V1G2-DDX39B, MIR506, SBF2, SLC13A5, PLA2G7, LOC729080, POC5, BORCS7, UBTD1, LOC441666, MGAT4A, TTC14, ACAN, LOC649330, SLC28A3, HPF1, HLA-DOB, MAMDC2, TCF15, SPON2, ZCCHC18, LRCH1,
CHM, NBEA, SNORD114-8, ADAM5, ZNF367, CAMKK2, BORCS7-ASMT, STEEP1, NOX5, ATP1A1-AS1, MILR1, DAAM2, SDHC, SLC22A1, HCG26, DPH3, GNL1, CEP95, OR13C8, PARPBP, LOC100130872, WAC, DBNDD2, SERPINB10, BICRA,
ATP8B4, PIPSL, REXO1L2P, TET2, MRPL37, ST20, YTHDF2, SNAR-E, MOSPD2, SLC25A26, UCK1, VARS1, PRDM10, SCAMP1, MED4, HSPA13, FOSL2, HEBP2, YME1L1, CYP21A2, LINC00685, MSGN1, TACR1, PDC, RGS4,
ZFP57, NEU1, TXNDC12, EXOSC8, MIR511, LSM2, GPHRB, ZNF490, FLOT1, RYK, TINAGL1, LOC339568, HLA-E, GALNTL6, MIR3687-1, C7orf33, IFIT1, FSAF1, FBXO9, KAT2A, MIR4263, LPAR6, PHF2, ISL1, NBPF14,
MIR942, OR5T3, ATG14, PARP9, SNORD114-17, CYMP, IGFBPL1, FOS, PTENP1, VNN1, CDC42SE2, MGST1, SLX4
